# mismatch repair

Organism: Homo sapiens
Source: Harmonizome dataset GO Biological Process Annotations
Set type: biological process
Association: gene-biological process associations from curated gene annotations
Measurement: association by literature curation

A system for the correction of errors in which an incorrect base, which cannot form hydrogen bonds with the corresponding base in the parent strand, is incorporated into the daughter strand. The mismatch repair system promotes genomic fidelity by repairing base-base mismatches, insertion-deletion loops and heterologies generated during DNA replication and recombination. (Gene Ontology, GO_0006298)

Genes (27):
- ABL1 (ABL proto-oncogene 1, non-receptor tyrosine kinase)
- APEX1 (apurinic/apyrimidinic endodeoxyribonuclease 1)
- EXO1 (exonuclease 1)
- LIG1 (DNA ligase 1)
- MLH1 (mutL homolog 1)
- MLH3 (mutL homolog 3)
- MSH2 (mutS homolog 2)
- MSH3 (mutS homolog 3)
- MSH4 (mutS homolog 4)
- MSH5 (mutS homolog 5)
- MSH6 (mutS homolog 6)
- MUTYH (mutY DNA glycosylase)
- PCNA (proliferating cell nuclear antigen)
- PMS1 (PMS1 homolog 1, mismatch repair system component)
- PMS2 (PMS1 homolog 2, mismatch repair system component)
- POLD1 (DNA polymerase delta 1, catalytic subunit)
- POLD2 (DNA polymerase delta 2, accessory subunit)
- POLD3 (DNA polymerase delta 3, accessory subunit)
- POLD4 (DNA polymerase delta 4, accessory subunit)
- RNASEH2A (ribonuclease H2 subunit A)
- RPA1 (replication protein A1)
- RPA2 (replication protein A2)
- RPA3 (replication protein A3)
- SETD2 (SET domain containing 2, histone lysine methyltransferase)
- TDG (thymine DNA glycosylase)
- TP73 (tumor protein p73)
- TREX1 (three prime repair exonuclease 1)

Link: http://amigo.geneontology.org/amigo/term/GO:0006298
